triglyceride homeostasis
Xenopus tropicalis, Gene Ontology annotations

Any process involved in the maintenance of an internal steady state of triglyceride within an organism or cell.

Identifier: GO:0070328
Synonyms: triacylglycerol homeostasis
Parent terms: is a acylglycerol homeostasis
Child terms with annotated genes: intracellular triglyceride homeostasis (1)
Aspect: biological process
Evidence codes: IBA biological aspect of ancestor; IEA electronic annotation

Genes annotated directly (2):
- angptl8 (angiopoietin like 8): acts upstream of or within, IEA
- nr1h4 (nuclear receptor subfamily 1 group H member 4): acts upstream of or within, IEA

Genes annotated directly: involved in, IBA (4):
pla2g12b angptl3 angptl4 cetp

Further genes annotated to more specific terms (1):
ldah
